Organism: Homo sapiens
Source: GenCC gene-disease validity submissions

Genes (1):
- DNM1 (dynamin 1): strong (autosomal recessive, Ambry Genetics); strong (autosomal recessive, Labcorp Genetics (formerly Invitae)) PMID:34172529 PMID:36553519; moderate (autosomal recessive, G2P) PMID:34172529 PMID:36413998; strong (autosomal dominant, G2P) PMID:25262651 PMID:26611353; 1 more

Disease: developmental and epileptic encephalopathy, 31B
Identifier: MONDO:0957248
